Organism: Rattus norvegicus
Source: miEAA, GO Annotations indirect mature

microRNAs (3):
rno-miR-433-3p, rno-miR-206-3p, rno-miR-193b-3p

microRNA set: embryonic hemopoiesis (GO:0035162)
